# ubiquitin-dependent protein catabolic process

Organism: Homo sapiens
Source: miEAA, miRPathDB GO Biological process mature

microRNAs (30):
hsa-let-7b-5p hsa-miR-100-5p hsa-miR-103a-3p hsa-miR-106b-5p hsa-miR-141-3p hsa-miR-155-5p hsa-miR-15a-5p hsa-miR-15b-5p hsa-miR-16-5p hsa-miR-17-5p hsa-miR-183-5p hsa-miR-18a-5p hsa-miR-195-5p hsa-miR-200a-3p hsa-miR-20a-5p hsa-miR-20b-5p hsa-miR-21-5p hsa-miR-214-3p hsa-miR-26a-5p hsa-miR-376a-5p hsa-miR-424-5p hsa-miR-497-5p hsa-miR-503-5p hsa-miR-519d-3p hsa-miR-543
hsa-miR-615-3p hsa-miR-625-3p hsa-miR-6838-5p hsa-miR-92a-3p hsa-miR-93-5p
